Organism: Homo sapiens
Source: Harmonizome dataset HMDB Metabolites of Enzymes
Set type: metabolite
Association: protein-metabolite associations by manual literature curation
Measurement: association by literature curation

Genes (34):
CES1 MOGAT2 DGAT1 LIPF MOGAT3 PNPLA3 PLB1 CEL APOA4 APOC3 SLC27A1 P4HB LPL APOA1 CPT1B CD36 CPT2 DGAT2 CPT1A MGLL LIPA CETP LIPE APOE PNLIPRP2
APOA5 PNLIP PNLIPRP1 LIPG MTTP PNPLA4 LIPC APOB MOGAT1

Set: TG(20:0/20:3n6/18:1(11Z))
Link: http://www.hmdb.ca/metabolites/HMDB45950
